Organism: Macaca mulatta
Source: Gene Ontology annotations
Aspect: cellular component
Evidence codes: IEA electronic annotation

Genes annotated directly (1):
- APOM (apolipoprotein M): part of, IEA

GO term: discoidal high-density lipoprotein particle
A newly formed high-density lipoprotein particle; consists of a phospholipid bilayer surrounded by two or more APOA1 molecules. The discoidal HDL particle is formed when lipid-free or lipid-poor APOA1 acquires phospholipids and unesterified cholesterol from either cell membranes or triglyceride-rich lipoproteins (undergoing lipolysis by lipoprotein lipase).
Identifier: GO:0034365
Synonyms: discoidal HDL; nascent HDL; nascent high-density lipoprotein particle
Parent terms: is a high-density lipoprotein particle
